# PE/CA-PJ15

Organism: Homo sapiens
Source: Harmonizome dataset Klijn et al., Nat. Biotechnol., 2015 Cell Line Gene Expression Profiles
Set type: cell line
Association: gene-cell line associations by differential expression of gene across cell lines
Measurement: gene expression by RNA-seq

cell line derived from upper_aerodigestive_tract (Cancer Cell Line Encyclopedia)

High expression (366):
FANCC, TRAF2, TUBB4B, EHMT1, UBQLN1, DPH7, MOCOS, PAK6, PHPT1, CIMIP2A, NELFB, SSNA1, FAM120A, TMEM250, CLDND2, CYSRT1, MAN1B1, TMEM203, LOC100130547, ZMYND19, ANAPC2, ENTR1, PAXX, SPIN1, SAMD9,
ZSCAN25, UBAC1, EDF1, OASL, MRPL41, SOX15, NAA35, AGPAT2, MCM7, PPP1R26, FBXW5, CARD19, RABL6, IGHMBP2, NDOR1, PSMC2, FGD3, TESMIN, RXRA, JADE2, GNB2, SLC71A2, ANKIB1, ZNF484, SAPCD2,
ARPC1A, WDR5, MRPL21, SNHG7, BRD3OS, POP7, SREK1, INPP5E, BICD2, FAM120AOS, IFT22, PRICKLE3, PMPCA, AP2M1, ATR, IPPK, ZNF655, POLR2J, ELP2, HNRNPUL1, VPS50, LYPD3, TTF1, ARRDC1-AS1, CTTN,
LTO1, CFL1, SPACA9, SFN, SPTLC1, CEP78, IRF3, DUOX1, GTF3C4, RMI1, MGC72080, SNORA17A, FADD, COPS6, CPSF4, CCDC87, SURF1, SEC16A, VAV2, GTF3C5, KIF27, FGF11, BET1, HSP90AA1, EFHD2,
ARTN, IFIT2, MAT2B, MEAK7, GNAQ, ARRDC1, PDAP1, ZNHIT1, TPCN2, TYMP, MUC4, SLC22A20P, CDK20, TNK1, RFK, SRI, PPP1R26-AS1, ORC5, ATP5MF-PTCD1, MED27, ATP5MF, PKMYT1, NOTCH1, PRR34, C1orf226,
BRMS1, SPOCK1, AP1S1, DBF4, GATAD1, TMEM40, QNG1, TAF6, PANK2, ISG15, FBXO27, DDX60, PILRB, PPFIA1, DDX31, RASIP1, LOC100287290, TUT7, GNA15, CAMSAP1, PPP1R35, SNORA17B, MRPL11, SHMT1, GTPBP10,
OTUD1, PRR34-AS1, KRIT1, ANKEF1, HSPE1-MOB4, SNORD49B, CPT1A, N4BP1, FXYD3, IFIT3, HSPE1, MED22, CORO6, QSOX2, GAPDH, MRPS2, SMURF1, CDC14B, KDM1A, ZNF488, CKS2, RPA3, CDH3, TRADD, HERC5,
CDC42BPG, ARMC10, HSPH1, OSR2, APOL6, CENPP, SLC12A9, TRIM25, SNAPC4, TRIP6, TRIOBP, KPNA4, STRIP2, TRIM56, HAS3, SNRPA, C9orf163, MEPCE, BLCAP, ISCA1, COL17A1, SMC4, DEDD2, CTSV, PCYT1A,
TAGLN2, S100A2, HSPA1A, CGAS, ZNF133, DPP3, LMTK2, MYO1B, AMDHD1, SRPK2, ALKBH4, SERINC2, GPD2, LAMTOR4, LMLN, MAVS, ALG1L1P, SLC39A6, MIB2, LRRC8E, ZC3HAV1, PIERCE1, SLC25A40, AK8, GRIN2D,
FAT2, MTERF1, FAM86FP, TOR4A, MIR93, DPP7, BANF1, MIR4292, ZNFX1, CARD10, MYEOV, ERAP2, HRAS, PSMA7, FRRS1, AFAP1L2, SNRPB, CLTRN, SLFN5, FXYD5, USP31, INO80, CDK2AP2, PPP4R1, MB21D2,
NAA20, RNF224, DHX58, PFN1, KRT7, CAPN1, IFFO2, PTPDC1, TSC22D2, CHTF8, CLDN7, OSBP2, EPHB4, SLC2A9, KRT10, SEM1, CFAP69, M1AP, TK1, HTATIP2, COMMD2, BAIAP2L1, SURF2, TSEN34, PELI3,
SHKBP1, NUP214, TRERF1, ARPC1B, ALDH1A3, RPUSD1, ACTRT3, SSH2, IFIT1, ZNF213, HDAC1, DLK2, PTCD1, KDM2A, UFSP1, HPS3, LOC100288181, NEDD8, NAGS, GTF2F1, CLMB, IL4R, HDGF, TFDP1, DGUOK,
TSC1, CARS2, LY6K, SOX7, BCL2L12, ETV7, ADA, NEDD8-MDP1, IRF1, IDNK, TBL1XR1, TINAGL1, KMT2E, ZFP64, PRKRIP1, SLC7A5, HERC6, HSPA1B, ACTL6A, ARHGAP21, PYCARD, SNORD36A, RCE1, CCND1, NUCKS1,
SPACDR, CLTB, TAB3, LOC100630923, RAB5IF, ADORA2B, PFN2, MUC12, SETX, MIR4709, FZD6, ZBED5-AS1, PLSCR1, SLC9A8, IGFBP6, HAUS2, VPS8, NEK11, ZNF593, PHF2, TGIF2-RAB5IF, GSTP1, FIS1, INPP1, PEX1,
PYCARD-AS1, NABP2, GMPS, RADX, PTGES3, IFI27, TMEM141, CDRT4, KCTD11, MON1B, AURKA, MINK1, RBKS, OAS3, CRYBG2, TTPAL

Low expression (479):
ZNF708, ZNF468, ZNF611, ZNF28, ZNF350, C5orf34, ZNF83, ZNF816, RNF5, ZNF615, ZNF600, SNORD18A, CEPT1, DDX20, ZNF254, ARMCX6, SCARF2, LAMTOR5, ZNF443, ZNF675, ZNF320, ZNF585B, PBK, R3HCC1, ARHGAP42,
ZNF607, ZNF732, ZNF137P, ATP5PB, ZNF738, TTC3, TKTL1, RNF5P1, ZNF614, ZNF14, ZNF321P, CASS4, ZNF84, LOC338667, ZNF563, IPO5P1, ZNF816-ZNF321P, BMS1P20, ZNF721, C1orf162, CHFR, ATP8B5P, NDST2, ARMCX3-AS1, ZNF709,
TTC3P1, DOCK4, ZFP30, ZNF426, TOP2B, MEX3B, MIR635, TAMALIN, ZNF876P, CD4, ZNF30, ZBTB20, HLCS, ATG16L2, CHRNB2, ZFHX2, GRIK1, MAPKAPK5, MYADML2, CRIPAK, NPAT, SLIT1, ZNF177, RINT1, ARL17A,
NARS2, FAM219B, FGF18, RNF121, LOC100128416, PIGF, EIF2B4, CCDC107, ZBED3, PI4KA, DRAM2, ZNF271P, PDE6B, DEPTOR, WDR77, UBAP2, ZNF681, KCNN3, ZNF616, RAD54B, LOC100294341, FRY, TMEM121B, KDM7A, TMEM151B,
SNAPC3, SLC24A1, VIRMA, ZNF701, GLYCTK, EFCAB10, GCFC2, UBE4A, RSPH9, CCDC13, NODAL, ZNF559-ZNF177, GDF9, CDON, HEMK2, PBDC1, CCNE2, SMARCAD1, SIRAL1, QRICH1, DCPS, PDHB, HCG18, GPR162, PDCL3P4,
METTL2B, ALG8, TMEM88, NLGN3, PCGF3, STARD7-AS1, RSF1, MGST1, GCAT, NPIPA1, CRYZL1, CNNM3, SOS1-IT1, MIR616, ZNF525, LOC100506634, USP16, ZNF2, LRRC61, MED17, TMEM50B, GLT8D1, ARMCX3, SPCS2, MAPKAPK5-AS1,
ABCA11P, CACNB4, TMEM168, ZNF844, C2CD3, C10orf88, PDZD4, MTND2P28, PARD3B, A1BG, PRMT9, MERTK, STK16, ACTR3C, PPP4R2, AXIN2, SETD4, ZNF695, FLJ41757, MT-TY, ZNF441, ZDHHC17, METTL14, CITED1, ZNF888,
BAG1, LINC00662, DIAPH2, ZCCHC7, AZI2, CRYBB2P1, SNORD59B, ZNF136, MIR1226, YPEL2, RPS27, LOC100287896, ASIC3, TM2D3, CFAP410, ID2-AS1, CLK1, MPHOSPH10, STAG3L4, CLIC2, TM9SF4, ANKRD34A, ZNF559, ZNF699, ZNF197,
ZNF181, MT-TC, MT-TT, ZNF671, INKA2, LOC100506473, KIDINS220, XRRA1, RBM5-AS1, KATNAL2, LOC100652768, ATP9B, SHC4, NEK1, PHOX2A, ZNF91, VPS28, ZKSCAN4, SNTB1, KCTD6, TBC1D5, GABPA, CCDC102B, COLGALT2, CWC15,
RAP1A, MTERF4, ZNF200, NDUFV3, E2F6, ACVR2B-AS1, MEGF9, ATE1OSP, SLC2A11, ZNF85, SCCPDH, DPYSL2, DNAH12, ACAA2, ATM, HCG25, GNL3, PDCD4-AS1, ROCK1P1, CEP85L, ALKBH2, IFNGR2, TMEM129, PTCD3, VPS52,
EEIG2, RASSF1, TTC28, PSD, BBS4, SLC16A4, NDUFAF8, PSMD6, CNOT4, ZNF783, ACTA1, OVGP1, RNF214, PBLD, ULK3, UQCC6, GLB1L2, DYNC1LI1, CEP295, TBCK, WDR48, PAAF1, DDIAS, ZNF23, STAC2,
SLC35A1, ST3GAL5, WBP1, MTFR1L, IGIP, PALM2AKAP2, RNF38, ATP6V1G2, C2CD2L, SNORD59A, COA4, OPN1SW, PEX5, ATP7B, TEX22, ZBED3-AS1, UVRAG, HIRA, RETREG2, SIDT2, MIB1, SLC2A3, AQP11, ATP6V0E2, KLHL42,
LOC100506538, CYP2R1, DHX30, FAM53A, TCAIM, ZC3H6, TXNRD2, MIR4793, ZNF490, ZNF670-ZNF695, NPRL2, SRSF8, APC2, CCDC154, ZSCAN12, UBA6-DT, ZNF702P, CUL7, NUDT12, HCN2, TMEM175, TRAK1, TIMM21, DNALI1, C5orf22,
LOC100508329, WBP11P1, NKAPD1, HNRNPDL, ZNF12, ZC3H15, BAP1, PTPRN, TBC1D15, ATPSCKMT, ZNF610, CFLAR, DNAJB13, PRKAB1, ZSWIM5, ITFG2, UBE2R2, ZNF74, ENTPD4, TMEM169, LOC646471, MT-TL1, RAB40B, ZNF585A, SGK2,
TMEM179B, LOC493754, PKDREJ, SPRED2, SON, DALRD3, IQGAP2, MANEAL, RAB3A, LIPT2, TOPORS, MRAP, ZNF10, FBXO9, LOC100130027, MRPL42, ARID3C, VPS11, HESX1, ARHGAP9, REPIN1, PCDHB13, MLLT3, RPUSD4, DNAJC28,
MT-TN, PDCD4, CHST5, QARS, NFYA, MAP1S, TRIM24, DCP1A, CADPS2, SERINC1, SLC37A4, ZNF573, STAG3L3, MTRNR2L1, ZNF862, EBLN3P, CDK5RAP2, VPS26B, KDM7A-DT, TXNL4A, SCARNA16, DDX10, PAXBP1, C11orf71, PIK3R2,
RAB11FIP3, BRWD1, PLCD4, FBXL22, C16orf86, SNORA59A, RNF123, SMIM7, ZNF407, ZNF813, EMC2, SCARNA9, DHPS, ZNF814, SNRNP27, AMN1, CACNA1H, MLLT11, GREB1L, MT-ND4L, VPS26C, INTS8, RAB5A, DLX2, PELI1,
SEMA3G, ZNF160, INPPL1, LRTM3, ELP6, LRIF1, RANBP17, SEMA3F-AS1, WNK1, KCTD14, TRIM27, DOCK11, ZNF7, MT-TF, KAZALD1, ZNF599, TLN1, ASB14, ENPP1, SIRT1, ACBD4, LMBR1L, RTL10, ETAA1, ALDH8A1,
NOTCH4, MIR573, USPL1, RARB, SLC49A3, CBLB, AIMP1, BLTP3B, LOC728752, GDF1, YPEL1, RSAD1, CNNM2, PSTK, NUDT4B, TTC17, CLK4, SNORD38A, CENPC, PAXBP1-AS1, LOC100507217, MYL5, ACYP2, ZNF561, SLC25A38,
ZNF777, ZNF8, ZNF808, PCCB
